STUB1 (Homo sapiens): relations recorded in curated interaction databases

STUB1 interacts with A2M (IntAct) [PMID 32814053]; ABCG2 (BioGRID) [PMID 32645369]; ABHD15 (IntAct/BioGRID) [PMID 28514442, 33961781]; ABL1 (BioGRID) [PMID 20675402, 28128329, 29149649]; ACAT1 (BioGRID) [PMID 29511337]; ACBD5 (BioGRID) [PMID 34079125]; ACD (IntAct/BioGRID) [PMID 21044950]; ACE2 (BioGRID) [PMID 34709727, 36057605]; ACTA2 (BioGRID) [PMID 36108743]; ACTB (BioGRID) [PMID 29511337]; ACTR2 (BioGRID) [PMID 34079125]; ACTR3 (IntAct) [PMID 32814053]; ACVR1 (BioGRID) [PMID 31685442]; ADCK1 (IntAct/BioGRID) [PMID 32707033]; ADCK2 (IntAct/BioGRID) [PMID 32707033]; ADCY3 (BioGRID) [PMID 33961781]; ADRM1 (BioGRID) [PMID 32723828]; AGO1 (BioGRID) [PMID 24778252, 33961781]; AGO2 (BioGRID) [PMID 35533808]; AHCY (IntAct) [PMID 28877994]; AHCYL1 (BioGRID) [PMID 22939629]; AHR (BioGRID) [PMID 12837759, 17209571]; AIMP2 (BioGRID) [PMID 16135753]; AKAP1 (BioGRID) [PMID 34079125]; AKT1 (IntAct/DIP/BioGRID) [PMID 18292230, 21767636].
STUB1 interacts with ALDH1L1 (BioGRID) [PMID 29979702]; ALDH3B1 (BioGRID) [PMID 33961781]; ALDH9A1 (BioGRID) [PMID 29511337]; ALS2 (IntAct) [PMID 32814053]; AMBRA1 (BioGRID) [PMID 25499913, 30166453]; ANAPC2 (BioGRID) [PMID 34079125]; ANKK1 (IntAct/BioGRID) [PMID 32707033]; AP5Z1 (BioGRID) [PMID 33961781]; APEX1 (BioGRID) [PMID 28986522]; APOA1 (IntAct) [PMID 33845483]; APP (BioGRID) [PMID 17317785]; AQP2 (BioGRID) [PMID 29242247]; AR (BioGRID/HPRD) [PMID 12559985, 15107424, 16725394, 19706771, 20661446, 21157430 and 4 more]; ARAF (IntAct/BioGRID) [PMID 25852190]; ARC (BioGRID) [PMID 33431799]; ARF6 (BioGRID) [PMID 29511337]; ARRB1 (BioGRID) [PMID 19306926]; ARRB2 (BioGRID) [PMID 19306926]; ASB10 (BioGRID) [PMID 24337577]; ASB4 (BioGRID) [PMID 24337577]; ASPM (IntAct) [PMID 28436967]; ATCAY (IntAct/BioGRID) [PMID 16275660]; ATG101 (BioGRID) [PMID 34502089]; ATG9B (BioGRID) [PMID 34131310]; ATL1 (BioGRID) [PMID 32916628].
STUB1 interacts with ATP6AP2 (IntAct/BioGRID) [PMID 26496610]; ATXN1 (BioGRID) [PMID 16831871, 17127076]; ATXN3 (BioGRID) [PMID 19153604, 20943656, 21625540, 21855799, 23696636, 29111377 and 1 more]; AVPR2 (BioGRID) [PMID 20974815]; AXL (IntAct/BioGRID) [PMID 23629654, 32707033]; B2M (IntAct) [PMID 28169297]; BACE1 (BioGRID) [PMID 25773675]; BAG1 (IntAct/BioGRID/HPRD) [PMID 11676916, 15538384, 16207813, 20675402, 25036637, 26330542]; BAG2 (IntAct/BioGRID) [PMID 16169850, 16207813, 24981860, 25036637, 33961781, 33987175]; BAG3 (IntAct/BioGRID) [PMID 22863883, 25036637, 26496610, 31500722, 34951719, 35066290]; BAG4 (IntAct/BioGRID) [PMID 25036637]; BAG5 (BioGRID) [PMID 21358815, 32850835]; BAG6 (BioGRID) [PMID 24981174]; BAP1 (BioGRID) [PMID 35446349]; BBOX1 (BioGRID) [PMID 35775648]; BCR (BioGRID) [PMID 20675402]; BDKRB2 (IntAct) [PMID 24211782]; BIRC2 (BioGRID) [PMID 28852129]; BLTP2 (BioGRID) [PMID 33961781]; BMAL1 (BioGRID) [PMID 32041778]; BMP7 (BioGRID) [PMID 30663414]; BMPR1B (BIND/HPRD) [PMID 15761153]; BRAP (BioGRID) [PMID 35831314]; BRCC3 (BioGRID) [PMID 35831314]; BRD4 (BioGRID) [PMID 32416067].
STUB1 interacts with BRD8 (BioGRID) [PMID 31753913]; BSCL2 (IntAct) [PMID 32814053]; BSG (BioGRID) [PMID 34709727]; BTRC (BioGRID) [PMID 33431799]; C3orf38 (BioGRID) [PMID 33961781]; CACYBP (BioGRID) [PMID 31754404]; CAD (BioGRID) [PMID 29511337]; CAMK2A (IntAct) [PMID 32814053]; CAND1 (BioGRID) [PMID 35831314]; CAPN2 (BioGRID) [PMID 29511337]; CARD11 (BioGRID) [PMID 23322406]; CASP6 (BioGRID) [PMID 31320752]; CCL28 (IntAct/BioGRID) [PMID 25416956]; CCNF (BioGRID) [PMID 33729478, 36114006]; CCT5 (BioGRID) [PMID 26344197]; CCT7 (BioGRID) [PMID 26344197]; CD4 (BioGRID) [PMID 20974815]; CD81 (IntAct) [PMID 32900848]; CDC37 (IntAct/BioGRID) [PMID 25036637]; CDC37L1 (IntAct/BioGRID) [PMID 25036637]; CDC42 (BioGRID) [PMID 29511337]; CDK18 (IntAct/BioGRID) [PMID 23602568]; CDK20 (IntAct/BioGRID) [PMID 23602568, 32707033]; CDK4 (BioGRID) [PMID 29326975]; CDK5 (BioGRID) [PMID 26206088].
STUB1 interacts with CDKN1A (BioGRID) [PMID 28232384]; CEBPG (BioGRID) [PMID 35831314]; CFLAR (IntAct/BioGRID) [PMID 23256568, 25036637]; CFTR (IntAct/BioGRID) [PMID 11146634, 15215316, 15611333, 19056735, 19098309, 21898230 and 3 more]; CHAT (BioGRID) [PMID 29311808]; CHUK (BioGRID) [PMID 23322406]; CIC (BioGRID) [PMID 29844126]; CIP2A (BioGRID) [PMID 24293411]; CISD2 (IntAct) [PMID 32814053]; CLCN2 (IntAct) [PMID 25036637]; CLEC16A (BioGRID) [PMID 36538041]; CLEC1B (BioGRID) [PMID 27443248]; CLK3 (IntAct/BioGRID) [PMID 32707033]; CLOCK (BioGRID) [PMID 32041778]; COIL (BioGRID) [PMID 34079125]; COMT (IntAct) [PMID 32814053]; CPSF3 (IntAct/BioGRID) [PMID 24981860]; CRIP1 (BioGRID) [PMID 35775648]; CRTAP (HPRD) [PMID 16275660]; CSNK1A1 (BioGRID) [PMID 27684187]; CSNK1G2 (BioGRID) [PMID 30026872]; CSNK2A1 (BioGRID) [PMID 35271311]; CTBP2 (BioGRID) [PMID 23410750]; CTCFL (IntAct) [PMID 25036637]; CTNNB1 (BioGRID) [PMID 27684187, 29326975, 33431799].
STUB1 interacts with CTSL (BioGRID) [PMID 34709727]; CTTN (IntAct) [PMID 28877994]; CUL3 (BioGRID) [PMID 35563538]; CUL4B (BioGRID) [PMID 22863883]; CXADR (BioGRID) [PMID 34079125]; CYLD (BioGRID) [PMID 29291351]; CYP2E1 (BioGRID) [PMID 21209460]; CYP2W1 (BioGRID) [PMID 33961781]; CYP3A4 (BioGRID) [PMID 19103148, 22101235, 25451919]; CYTH1 (IntAct) [PMID 32814053]; DAPK1 (IntAct/BioGRID) [PMID 29513927, 32707033]; DAXX (BioGRID) [PMID 19465479]; DCUN1D1 (BioGRID) [PMID 35831314]; DDIAS (BioGRID) [PMID 28079882]; DDX39B (BioGRID) [PMID 29511337]; DDX60 (IntAct/BioGRID) [PMID 30833792]; DET1 (BioGRID) [PMID 37689310]; DHFR2 (BioGRID) [PMID 34079125]; DHX30 (IntAct/BioGRID) [PMID 28514442]; DMWD (IntAct) [PMID 32814053]; DNAAF4 (IntAct/BioGRID) [PMID 19423554, 26871637]; DNAJA1 (BioGRID/HPRD) [PMID 12150907, 33957083]; DNAJA2 (BioGRID) [PMID 33957083]; DNAJA3 (BioGRID) [PMID 21710689, 30443176]; DNAJA4 (BioGRID) [PMID 33957083].
STUB1 interacts with DNAJB1 (BioGRID/HPRD) [PMID 10330192]; DNAJB11 (BioGRID) [PMID 33957083]; DNAJB12 (BioGRID) [PMID 33957083]; DNAJB14 (BioGRID) [PMID 33957083]; DNAJB2 (BioGRID) [PMID 33957083]; DNAJB5 (BioGRID) [PMID 33957083]; DNAJB6 (IntAct/BioGRID) [PMID 22366786, 25036637, 33957083, 35271311]; DNAJB8 (BioGRID) [PMID 33957083]; DNAJC11 (BioGRID) [PMID 33957083]; DNAJC12 (BioGRID) [PMID 33957083]; DNAJC13 (BioGRID) [PMID 15538384, 33961781]; DNAJC16 (BioGRID) [PMID 33957083]; DNAJC17 (BioGRID) [PMID 35271311]; DNAJC18 (BioGRID) [PMID 33957083]; DNAJC5 (BioGRID) [PMID 19098309, 33957083]; DNAJC5B (BioGRID) [PMID 33957083]; DNAJC7 (IntAct/BioGRID) [PMID 26496610, 33957083, 35271311]; DNM3 (IntAct) [PMID 25036637]; DPM1 (BioGRID) [PMID 16280320]; DRD4 (BioGRID) [PMID 20974815]; DYNC1I1 (BioGRID) [PMID 28718761]; DYNC1I2 (BioGRID) [PMID 28718761]; DYRK1B (BioGRID) [PMID 23602568]; DYRK4 (IntAct/BioGRID) [PMID 32707033]; E2F1 (BIND) [PMID 12808131].
STUB1 interacts with E2F8 (IntAct/BioGRID) [PMID 32296183]; EDEM1 (BioGRID) [PMID 32423001]; EGFR (IntAct/BioGRID) [PMID 20029029, 24658140, 24722501, 25402006, 27475501, 31980649 and 1 more]; EGLN3 (BioGRID) [PMID 26972000]; EIF2AK1 (IntAct/BioGRID) [PMID 32707033]; EIF4A1 (BioGRID) [PMID 36108743]; EIF4E (BioGRID) [PMID 16720573, 28852129]; EIF5A (BioGRID) [PMID 24509416]; EIF6 (BioGRID) [PMID 35831314]; EIPR1 (IntAct) [PMID 25036637]; ELAVL1 (BioGRID) [PMID 19322201]; ELOA (BioGRID) [PMID 36376892]; ELP4 (BioGRID) [PMID 33961781]; ENDOG (BioGRID) [PMID 23764847]; ENO1 (BioGRID) [PMID 22658674]; ENTR1 (BioGRID) [PMID 29395067]; EPAS1 (BioGRID) [PMID 19940151]; EPM2A (BioGRID) [PMID 21652633]; ERBB2 (BioGRID/HPRD) [PMID 12239347, 12574167, 17239458, 17875712, 26716506, 33995662]; ERCC3 (IntAct) [PMID 25036637]; ERG (BioGRID) [PMID 27626314]; ERN1 (BioGRID) [PMID 25225294]; ESR1 (BioGRID/HPRD) [PMID 15538384, 16037132, 18388150, 23403292, 27483141, 33987175]; ESR2 (BioGRID) [PMID 33987175]; ESRRA (BioGRID) [PMID 31907393].
STUB1 interacts with EVC2 (IntAct/BioGRID) [PMID 26638075]; EXOC5 (IntAct) [PMID 32814053]; EZH2 (BioGRID) [PMID 28320739]; F12 (BioGRID) [PMID 33961781]; F3 (BioGRID) [PMID 29167396]; FADD (BioGRID) [PMID 29795330]; FAF1 (BioGRID) [PMID 28443643]; FBXO10 (BioGRID) [PMID 33961781]; FBXO2 (BioGRID) [PMID 16682404]; FBXO24 (IntAct) [PMID 25036637]; FBXO27 (BioGRID) [PMID 16682404]; FBXO42 (BioGRID) [PMID 36129980]; FBXO7 (BioGRID) [PMID 35831314]; FGFR3 (IntAct/BioGRID) [PMID 35384245]; FKBP6 (IntAct) [PMID 32814053]; FLCN (BioGRID) [PMID 27353360]; FMR1 (BioGRID) [PMID 25268320]; FOXD4L6 (IntAct) [PMID 25036637]; FOXO1 (BioGRID) [PMID 19483080]; FOXP3 (IntAct/BioGRID) [PMID 23973223, 33209884]; FXR1 (IntAct/BioGRID) [PMID 21653829]; FYN (IntAct) [PMID 32814053]; FZR1 (BioGRID) [PMID 33306668]; G6PD (BioGRID) [PMID 29511337]; GAL (IntAct) [PMID 32814053].
STUB1 interacts with GHR (BioGRID) [PMID 22433856]; GLDC (BioGRID) [PMID 34244482]; GLE1 (IntAct) [PMID 32814053]; GNAS (BioGRID) [PMID 30443176]; GPR37 (BioGRID/HPRD) [PMID 12150907]; GRB2 (BioGRID) [PMID 35831314]; GRK6 (IntAct/BioGRID) [PMID 32707033]; GRN (IntAct) [PMID 32814053]; GSK3B (BioGRID) [PMID 33431799]; GTF3C5 (IntAct) [PMID 25036637]; GUCY1A1 (BioGRID/HPRD) [PMID 17873020, 19478201]; GUCY1A2 (BioGRID) [PMID 17873020]; GUCY1B1 (BioGRID) [PMID 19478201]; HAVCR1 (BioGRID) [PMID 29742433]; HAX1 (BioGRID) [PMID 32877691]; HDAC4 (BioGRID) [PMID 27684187]; HDAC6 (IntAct/BioGRID) [PMID 22492994, 25036637]; HERC5 (BioGRID) [PMID 35671810]; HIF1A (BioGRID) [PMID 19940151, 25637186]; HIF1AN (BioGRID) [PMID 26972000]; HIPK2 (BioGRID) [PMID 27787517]; HMGB1 (BioGRID) [PMID 36536161]; HMGN3 (IntAct/BioGRID) [PMID 30021884]; HNRNPA1 (BioGRID) [PMID 34080184]; HNRNPD (BioGRID) [PMID 22128174, 29511337].
STUB1 interacts with HORMAD2 (BioGRID) [PMID 33961781]; HPSE (IntAct/BioGRID) [PMID 30833792]; HSF1 (IntAct/BioGRID/HPRD) [PMID 14532117, 16293251, 23344957, 36339263]; HSF2 (IntAct) [PMID 25036637]; HSP90AA1 (IntAct/DIP/BioGRID/HPRD) [PMID 11146632, 11557750, 12574167, 15001357, 15538384, 16207813 and 31 more]; HSP90AB1 (IntAct/BioGRID) [PMID 16293251, 20618441, 25036637, 32041778, 32401531, 32600329 and 2 more]; HSPA1A (IntAct/BioGRID/HPRD) [PMID 10330192, 12150907, 16275660, 20618441, 22939629, 23271055 and 10 more]; HSPA1B (IntAct/BioGRID/HPRD) [PMID 10330192, 12150907, 16275660, 20618441, 22939629, 23271055 and 10 more]; HSPA1L (IntAct/BioGRID) [PMID 25036637, 33957083]; HSPA2 (IntAct/BioGRID) [PMID 24981860, 25036637, 33957083, 33961781]; HSPA4 (BioGRID/HPRD) [PMID 10330192, 12574167, 14532117, 15538384, 16169850, 16275660 and 45 more]; HSPA4L (IntAct/BioGRID) [PMID 25036637]; HSPA5 (IntAct/BioGRID) [PMID 26496610]; HSPA6 (IntAct) [PMID 16293251]; HSPA7 (BioGRID) [PMID 10330192, 12150907, 16275660, 22939629, 23271055, 23904609 and 9 more]; HSPA8 (BIND/IntAct/DIP/BioGRID/HPRD) [PMID 10330192, 11146634, 11557750, 14612456, 15198682, 15215316 and 31 more]; HSPA9 (BioGRID) [PMID 30107089]; HSPB1 (IntAct/BioGRID) [PMID 25277244, 32814053]; HSPBP1 (BioGRID) [PMID 15215316, 16207813, 33961781]; HSPD1 (BioGRID) [PMID 17317785]; HTT (IntAct) [PMID 32814053]; HUNK (IntAct) [PMID 35914814]; HUS1B (IntAct) [PMID 25036637]; IFITM3 (BioGRID) [PMID 34709727]; IFNAR2 (BioGRID) [PMID 35794827].
STUB1 interacts with IGF2BP1 (BioGRID) [PMID 36587923]; IGF2R (BioGRID) [PMID 29511337]; IKZF1 (BioGRID) [PMID 33439458]; ILK (IntAct/BioGRID) [PMID 23455922, 32707033]; INF2 (BioGRID) [PMID 33961781]; INO80 (BioGRID) [PMID 33658435]; INSR (BioGRID) [PMID 28431247, 36027913]; IRAK1 (IntAct/BioGRID) [PMID 25852190, 32707033]; IREB2 (BioGRID) [PMID 32947011]; IRF1 (BioGRID) [PMID 20947504, 23134341, 23729439, 26330542, 28362432, 30042418 and 1 more]; IRS4 (BioGRID) [PMID 30026872]; JAK3 (IntAct/BioGRID) [PMID 26496610, 32707033]; JOSD1 (BioGRID) [PMID 23625928]; JOSD2 (BioGRID) [PMID 23625928]; KATNA1 (BioGRID) [PMID 23904609]; KCNA5 (BioGRID) [PMID 26232501]; KCNC4 (BioGRID) [PMID 33961781]; KCND2 (IntAct/BioGRID) [PMID 28514442]; KCNH2 (BioGRID) [PMID 23963841, 27998983]; KCNQ4 (BioGRID) [PMID 23431407]; KDF1 (BioGRID) [PMID 32239614]; KDM4B (IntAct/BioGRID) [PMID 24981860]; KHDC1 (BioGRID) [PMID 33961781]; KHDRBS1 (IntAct/BioGRID/HPRD) [PMID 16169070]; KIAA0753 (IntAct/BioGRID) [PMID 24613305, 26638075].
STUB1 interacts with KLHDC2 (IntAct/BioGRID) [PMID 28514442]; KLHL29 (BioGRID) [PMID 24778252]; KLHL33 (BioGRID) [PMID 33961781]; KLHL34 (IntAct/BioGRID) [PMID 28514442, 33961781]; KLHL38 (IntAct) [PMID 25036637]; KLK10 (BioGRID) [PMID 33961781]; KMT2E (BioGRID) [PMID 29593341]; KPNA2 (BioGRID) [PMID 36400309]; LAMTOR1 (BioGRID) [PMID 34079125]; LATS2 (IntAct/BioGRID) [PMID 32707033]; LCK (BioGRID) [PMID 34079125]; LDHA (BioGRID) [PMID 29511337]; LEF1 (BioGRID) [PMID 33431799]; LGALS1 (BioGRID) [PMID 29511337]; LIMS1 (BioGRID) [PMID 23554879]; LLGL1 (IntAct) [PMID 24366813]; LLGL2 (BioGRID) [PMID 24366813]; LMAN1 (BioGRID) [PMID 34079125]; LMNA (IntAct) [PMID 32814053]; LOXL4 (BioGRID) [PMID 33961781]; LRP1 (IntAct) [PMID 32814053]; LRRK1 (IntAct/BioGRID) [PMID 24947832, 29513927]; LRRK2 (IntAct/DIP/BioGRID) [PMID 19196961, 19536328, 24510904, 28320779, 29513927, 31046837 and 1 more]; MALT1 (BioGRID) [PMID 23322406]; MAP2K7 (IntAct/BioGRID) [PMID 32707033].
STUB1 interacts with MAP3K11 (BioGRID) [PMID 24912674]; MAP3K14 (IntAct) [PMID 14743216]; MAP3K2 (IntAct/BioGRID) [PMID 20588253]; MAP3K21 (BioGRID) [PMID 28757353]; MAP3K3 (IntAct) [PMID 14743216]; MAP3K5 (BioGRID) [PMID 16038411, 17595347, 20349136]; MAP3K7 (BioGRID) [PMID 23322406, 34535633]; MAP3K9 (IntAct/BioGRID) [PMID 32707033]; MAPK3 (BioGRID) [PMID 29326975]; MAPK4 (IntAct/BioGRID) [PMID 32707033]; MAPK6 (IntAct/BioGRID) [PMID 26972000]; MAPT (IntAct/DIP/BioGRID/HPRD) [PMID 14612456, 14962978, 15447663, 16275660, 17304350, 18292230 and 10 more]; MARCHF4 (BioGRID) [PMID 32614325]; MARCKS (BioGRID) [PMID 34079125]; MAST1 (BioGRID) [PMID 31449053, 36199626]; MAX (BIND) [PMID 12808131]; MCF2 (BioGRID) [PMID 17178836]; MCM5 (IntAct) [PMID 25036637]; MEN1 (BioGRID) [PMID 15254225, 31497350]; MET (BioGRID) [PMID 21325980]; METTL14 (BioGRID) [PMID 36597993]; METTL3 (IntAct/BioGRID) [PMID 29507755]; MEX3C (BioGRID) [PMID 32460013]; MFHAS1 (IntAct/BioGRID) [PMID 29513927]; MIF (BioGRID) [PMID 22271573].
STUB1 interacts with MITF (IntAct/BioGRID) [PMID 21988832]; MKKS (BioGRID) [PMID 18094050]; MLF1 (IntAct/BioGRID) [PMID 25036637, 33961781]; MLF2 (IntAct/BioGRID) [PMID 25036637, 33961781]; MLST8 (BioGRID) [PMID 33961781]; MOS (IntAct/BioGRID) [PMID 25036637, 32707033]; MOV10 (BioGRID) [PMID 22658674, 24778252]; MPO (IntAct) [PMID 32814053]; MPP1 (IntAct/BioGRID/HPRD) [PMID 16169070]; MST1R (BioGRID) [PMID 16740632]; MTCH1 (BioGRID) [PMID 32877691]; MTCH2 (BioGRID) [PMID 27684187, 32877691]; MYC (BIND/BioGRID) [PMID 12808131, 22543587, 28128329, 31155734, 35013218]; MYH9 (BioGRID) [PMID 34131310]; MYLK (IntAct/BioGRID) [PMID 32707033]; MYO3B (IntAct/BioGRID) [PMID 32707033]; MYOCD (BioGRID) [PMID 19237536]; MZF1 (BioGRID) [PMID 32929338]; NADSYN1 (IntAct/BioGRID) [PMID 25036637, 33961781]; NAPA (IntAct) [PMID 28877994]; NAPG (IntAct) [PMID 28877994]; NAT16 (IntAct/BioGRID) [PMID 28514442]; NCAM1 (IntAct) [PMID 32814053]; NEK4 (IntAct/BioGRID) [PMID 25798074]; NEK8 (IntAct/BioGRID) [PMID 32707033].
STUB1 interacts with NF2 (IntAct) [PMID 32814053]; NFKB1 (BioGRID) [PMID 34958118]; NGFR (IntAct) [PMID 32814053]; NHLRC1 (BioGRID) [PMID 19892702, 21652633]; NLRP12 (IntAct) [PMID 25036637]; NLRP3 (BioGRID) [PMID 25594175]; NMRAL1 (BioGRID) [PMID 31796584]; NOD2 (BioGRID) [PMID 33961781]; NOS1 (BioGRID) [PMID 15466472, 20729196, 23109339, 32591478]; NOS2 (BioGRID) [PMID 18955503]; NOTCH1 (BioGRID) [PMID 28143869]; NOX5 (BioGRID) [PMID 23023377]; NOXO1 (BioGRID) [PMID 33961781]; NPAS1 (BioGRID) [PMID 33961781]; NPRL2 (BioGRID) [PMID 27684187]; NQO1 (BioGRID) [PMID 21220432, 29091030]; NR3C1 (BioGRID) [PMID 11146632, 20661446, 23493285, 31182584]; NR3C2 (BioGRID) [PMID 20661446]; NTRK1 (IntAct/BioGRID) [PMID 35384245]; NUBP2 (BioGRID) [PMID 22939629]; NUDCD2 (BioGRID) [PMID 22939629]; NUP155 (BioGRID) [PMID 34079125]; NXF1 (BioGRID) [PMID 22658674]; OLA1 (BioGRID) [PMID 23412384]; OLFM3 (IntAct/BioGRID) [PMID 25416956, 31515488, 32296183].
STUB1 interacts with OTUB1 (IntAct/BioGRID) [PMID 26752685]; OTUD3 (BioGRID) [PMID 32483383]; P4HA2 (IntAct/BioGRID) [PMID 28514442]; PA2G4 (BioGRID) [PMID 24651434, 27464702]; PABPN1 (BioGRID) [PMID 26414348]; PACRG (BioGRID) [PMID 14532270]; PAFAH1B1 (BioGRID) [PMID 29511337]; PAICS (BioGRID) [PMID 22939629]; PANK2 (IntAct) [PMID 32814053]; PAQR3 (BioGRID) [PMID 35710596]; PARK7 (BioGRID) [PMID 15525661]; PARP1 (BioGRID) [PMID 27787517, 34079125]; PARP10 (BioGRID) [PMID 29515234]; PCBP1 (BioGRID) [PMID 28963376]; PCSK9 (BioGRID) [PMID 23085658]; PDK3 (IntAct/BioGRID) [PMID 32707033]; PDLIM5 (BioGRID) [PMID 32737199]; PEDS1 (BioGRID) [PMID 35831314]; PEDS1-UBE2V1 (BioGRID) [PMID 35831314]; PELI3 (BioGRID) [PMID 26186194]; PEX14 (BioGRID) [PMID 34079125]; PEX7 (IntAct) [PMID 32814053]; PFN1 (BioGRID) [PMID 24661873, 34331014]; PGR (BioGRID) [PMID 20661446]; PHB1 (BioGRID) [PMID 27025967].
STUB1 interacts with PHGDH (IntAct) [PMID 28877994]; PHKG2 (IntAct/BioGRID) [PMID 23455922]; PHLPP1 (BioGRID) [PMID 24145035]; PIK3CA (IntAct) [PMID 34591642]; PIK3R1 (IntAct) [PMID 32814053]; PIK3R6 (BioGRID) [PMID 33961781]; PKDCC (IntAct/BioGRID) [PMID 32707033]; PKM (BioGRID) [PMID 29511337, 34951719, 35973989]; PKN3 (IntAct/BioGRID) [PMID 32707033]; PLD2 (BioGRID) [PMID 33961781, 35007762]; PLEKHA4 (BioGRID) [PMID 31091453]; PLEKHA7 (IntAct) [PMID 28877994]; PLK1 (BioGRID) [PMID 27390342]; PMAIP1 (BioGRID) [PMID 32913203]; PNPLA5 (BioGRID) [PMID 33961781]; POGK (BioGRID) [PMID 35831314]; POLB (BioGRID) [PMID 19713937]; POLR2C (BioGRID) [PMID 34079125]; POT1 (IntAct/BioGRID) [PMID 21044950]; POU5F1 (BioGRID) [PMID 29511337, 33270330]; PPARG (BioGRID) [PMID 28059128, 35710596]; PPP2R1A (BioGRID) [PMID 19818709]; PPP3CA (BioGRID) [PMID 29326975]; PRKACA (IntAct/BioGRID) [PMID 31189917, 32814053]; PRKACG (IntAct/BioGRID) [PMID 32707033].
STUB1 interacts with PRKAG3 (IntAct/BioGRID) [PMID 32707033]; PRKCZ (BioGRID) [PMID 21911421]; PRKN (IntAct/BioGRID/HPRD) [PMID 12150907, 14532270, 28430587, 32814053, 35256949, 35987950]; PRMT1 (BioGRID) [PMID 29326975]; PRMT5 (IntAct/BioGRID) [PMID 26658161, 33376131, 35046516]; PRPF19 (BioGRID) [PMID 26344197]; PRPF8 (BioGRID) [PMID 28515276, 34079125]; PRPH (BioGRID) [PMID 34079125]; PSKH2 (IntAct/BioGRID) [PMID 32707033]; PSMA3 (BioGRID/HPRD) [PMID 11146632, 11146634, 16207813, 29511337]; PSMA4 (BioGRID) [PMID 29511337]; PSMB2 (BioGRID) [PMID 32723828]; PSMC2 (BioGRID) [PMID 32723828]; PSMD1 (BioGRID) [PMID 16207813, 32723828]; PSMD14 (BioGRID) [PMID 22939629, 32723828]; PSMD2 (IntAct/BioGRID) [PMID 25036637, 32723828]; PSMD4 (BioGRID/HPRD) [PMID 11146632, 19240029, 21855799, 22350919, 26344197, 32723828]; PTEN (BioGRID) [PMID 22427670, 26280536, 31811908, 34589606]; PTGES3 (BioGRID) [PMID 20661446]; PTK2 (BioGRID) [PMID 22734001]; PTPN18 (BioGRID) [PMID 33961781]; PTPRR (BioGRID) [PMID 28675297]; PUF60 (BioGRID) [PMID 36335869]; PXMP2 (BioGRID) [PMID 34079125]; RAB1A (BioGRID) [PMID 36108743].
STUB1 interacts with RAB7A (IntAct) [PMID 32814053]; RAD23B (BioGRID) [PMID 22939629]; RAD54L2 (IntAct) [PMID 25036637]; RAF1 (IntAct/BioGRID) [PMID 15215316, 15936278, 19011619, 22350907, 25036637, 34017080 and 1 more]; RBFOX3 (BioGRID) [PMID 33972684]; RCHY1 (BioGRID) [PMID 35831314]; RCN2 (IntAct) [PMID 32814053]; REC8 (IntAct/BioGRID) [PMID 24981860, 25036637]; RECQL4 (BioGRID) [PMID 29229926]; RELA (BioGRID) [PMID 22535373]; RFX1 (BioGRID) [PMID 27283392]; RGS17 (IntAct/BioGRID) [PMID 32296183]; RHBDF2 (BioGRID) [PMID 29069608]; RHOA (BioGRID) [PMID 29511337]; RIGI (BioGRID) [PMID 29593341]; RIN3 (BioGRID) [PMID 32552912]; RIPK4 (IntAct/BioGRID) [PMID 26972000]; RMND5A (BioGRID) [PMID 29911972]; RNF20 (BioGRID) [PMID 35831314]; RNF40 (BioGRID) [PMID 35831314]; RNF43 (BioGRID) [PMID 35676246]; RPL26 (BioGRID) [PMID 29091030]; RPL31 (BioGRID) [PMID 29091030]; RPN1 (IntAct) [PMID 28877994]; RPRD1B (IntAct) [PMID 28877994].
STUB1 interacts with RPS24 (BioGRID) [PMID 29091030]; RPS27A (DIP/BioGRID/HPRD) [PMID 11146632, 14612456, 18292230, 36497031]; RPS6KB2 (BioGRID) [PMID 25324306]; RPSA (IntAct) [PMID 28877994]; RRBP1 (IntAct) [PMID 28877994]; RSPRY1 (IntAct) [PMID 28877994]; RUFY1 (BioGRID) [PMID 36282215]; RUNX1 (BioGRID) [PMID 19524548, 28536267]; RUNX2 (BioGRID) [PMID 18541707]; RUSC1 (IntAct/BioGRID) [PMID 25416956]; S100A2 (BioGRID) [PMID 23344957]; S100A6 (BioGRID) [PMID 23344957]; S100P (BioGRID) [PMID 23344957]; SAFB (IntAct) [PMID 28877994]; SCRN1 (BioGRID) [PMID 35831314]; SDC4 (IntAct) [PMID 28877994]; SEC13 (IntAct) [PMID 28877994]; SEC23A (IntAct/BioGRID) [PMID 22939629, 28877994]; SEC23B (IntAct) [PMID 28877994]; SEC24A (BioGRID) [PMID 22939629]; SEC24C (IntAct) [PMID 28877994]; SEH1L (IntAct) [PMID 28877994]; SEM1 (IntAct/BioGRID) [PMID 24811749]; SEMA7A (IntAct) [PMID 28877994]; SENP3 (IntAct/BioGRID) [PMID 20924358].
STUB1 interacts with SEPHS1 (IntAct) [PMID 28877994]; SEPTIN2 (IntAct) [PMID 28877994, 32814053]; SEPTIN7 (IntAct) [PMID 28877994]; SERINC5 (BioGRID) [PMID 35474067]; SERPINA3 (IntAct) [PMID 32814053]; SERPINH1 (IntAct) [PMID 28877994]; SET (IntAct) [PMID 28877994]; SETD1A (IntAct) [PMID 28877994]; SF1 (IntAct) [PMID 28877994]; SFPQ (IntAct) [PMID 28877994]; SGF29 (IntAct) [PMID 28877994]; SGK1 (BioGRID) [PMID 16895519, 20947508]; SGTA (IntAct) [PMID 28877994]; SH3BGRL (BioGRID) [PMID 22939629]; SH3GL1 (IntAct) [PMID 28877994]; SH3KBP1 (IntAct) [PMID 28877994]; SHARPIN (BioGRID) [PMID 28775156]; SHKBP1 (IntAct) [PMID 28877994]; SIK3 (IntAct/BioGRID) [PMID 32707033]; SIM2 (IntAct) [PMID 25036637]; SIPA1L3 (IntAct) [PMID 28877994]; SIRT6 (IntAct/BioGRID) [PMID 24043303, 25036637]; SKA3 (BioGRID) [PMID 33106477]; SKP2 (BioGRID) [PMID 15456869]; SLBP (IntAct) [PMID 28877994].
STUB1 interacts with SLC12A3 (BioGRID) [PMID 23482560]; SLC27A3 (IntAct/BioGRID) [PMID 28514442]; SLC34A2 (HPRD) [PMID 15189447]; SLC6A4 (BioGRID) [PMID 25202009]; SMAD1 (BIND/BioGRID/HPRD) [PMID 14701756, 15708501, 15761153, 21454478, 23344957]; SMAD2 (BioGRID/HPRD) [PMID 14701756]; SMAD3 (BioGRID/HPRD) [PMID 14701756, 32737199]; SMAD4 (BIND/BioGRID/HPRD) [PMID 14701756, 15708501]; SMAD5 (BioGRID) [PMID 21454478]; SMARCD2 (IntAct) [PMID 25036637]; SMG5 (BioGRID) [PMID 16809764]; SMN1 (IntAct) [PMID 28877994]; SMN2 (IntAct) [PMID 28877994]; SMTN (IntAct) [PMID 28877994]; SMURF1 (BIND/HPRD) [PMID 15761153]; SNAI1 (BioGRID) [PMID 30927556]; SNAI2 (BioGRID) [PMID 23851495]; SNCA (IntAct/BioGRID) [PMID 18436529, 21358815, 32430178]; SNPH (BioGRID) [PMID 29898993]; SNRK (IntAct/BioGRID) [PMID 32707033]; SNRNP70 (IntAct) [PMID 28877994]; SNW1 (IntAct) [PMID 28877994]; SNX9 (IntAct) [PMID 28877994]; SOD1 (BioGRID) [PMID 15358145, 17157513]; SOHLH1 (BioGRID) [PMID 33961781].
STUB1 interacts with SORBS1 (IntAct) [PMID 28877994]; SORBS2 (IntAct) [PMID 28877994]; SP110 (IntAct/BioGRID) [PMID 24981860, 31753913]; SP7 (BioGRID) [PMID 25818514]; SPG21 (BioGRID) [PMID 35831314]; SPINT1 (IntAct) [PMID 28877994]; SPRED1 (IntAct) [PMID 32814053]; SPTAN1 (IntAct) [PMID 28877994]; SPTBN1 (IntAct/BioGRID) [PMID 28877994, 35831314]; SPTLC1 (IntAct) [PMID 32814053]; SQSTM1 (IntAct/BioGRID) [PMID 23686137, 28877994, 32814053]; SRC (IntAct/BioGRID) [PMID 21911421, 28877994]; SRRM2 (IntAct) [PMID 28877994]; SRRT (IntAct) [PMID 28877994]; SRXN1 (BioGRID) [PMID 22939629]; SSR1 (IntAct) [PMID 28877994]; STAM (BioGRID) [PMID 22939629]; STIL (IntAct/BioGRID) [PMID 26638075]; STK11 (IntAct/BioGRID) [PMID 21860411, 25036637]; STMN2 (BioGRID) [PMID 29511337]; STOML2 (IntAct) [PMID 28877994]; STON2 (IntAct) [PMID 28877994]; STRADB (IntAct/BioGRID) [PMID 32707033]; SULT1A1 (BioGRID) [PMID 22939629]; TAL1 (BioGRID/HPRD) [PMID 17962192, 19406989].
STUB1 interacts with TCAP (IntAct/BioGRID) [PMID 28514442, 33961781]; TCF7L2 (IntAct/BioGRID) [PMID 30833792]; TDRD3 (BioGRID) [PMID 29395067]; TEAD3 (IntAct/BioGRID) [PMID 24366813]; TERF1 (IntAct/BioGRID) [PMID 20811636, 21044950]; TERF2 (BioGRID) [PMID 20811636]; TERT (BioGRID) [PMID 20959453]; TET3 (IntAct) [PMID 25036637]; TFDP3 (IntAct) [PMID 25036637]; TFEB (BioGRID) [PMID 28754656]; TGFB1 (BioGRID) [PMID 27684187, 35701426]; TGFBR1 (BIND/HPRD) [PMID 15761153]; TINF2 (BioGRID) [PMID 21044950]; TLE2 (BioGRID) [PMID 33961781]; TLR4 (BioGRID) [PMID 21911421]; TLR9 (BioGRID) [PMID 21911421]; TMEM185A (BioGRID) [PMID 33961781]; TNIP2 (BioGRID) [PMID 27609421]; TOMM40 (IntAct/BioGRID) [PMID 26496610]; TOP1 (BioGRID) [PMID 35831314]; TP53 (IntAct/BioGRID) [PMID 15001357, 15911628, 17666403, 18223694, 20618441, 21268072 and 12 more]; TP63 (BioGRID) [PMID 33619536]; TP73 (BioGRID) [PMID 30714204]; TPD52 (BioGRID) [PMID 27835608]; TPM1 (BioGRID) [PMID 22863883].
STUB1 interacts with TRAF2 (IntAct/BioGRID) [PMID 14743216, 21793045, 35831314]; TRAF6 (BioGRID) [PMID 21911421, 23322406, 24578159]; TRIM14 (BioGRID) [PMID 29053956]; TRIM25 (BioGRID) [PMID 29117863]; TRIM6 (BioGRID) [PMID 33728863]; TRIM67 (BioGRID) [PMID 36215168]; TRIM68 (BioGRID) [PMID 33961781]; TSC1 (IntAct) [PMID 32814053]; TSSK1B (IntAct/BioGRID) [PMID 32707033]; TTLL12 (BioGRID) [PMID 35831314]; TTN (BioGRID) [PMID 34702928]; TUBA1A (IntAct) [PMID 27291054]; TUBB (BioGRID) [PMID 36108743]; TUBB3 (IntAct) [PMID 27291054]; TUBG1 (IntAct/BioGRID) [PMID 29568061]; TXLNG (IntAct/BioGRID) [PMID 25036637, 33961781]; TXN2 (IntAct/BioGRID) [PMID 25416956]; TYSND1 (IntAct/BioGRID) [PMID 28514442, 33961781]; UBA1 (IntAct) [PMID 21358815, 23973223, 25260751]; UBA2 (BioGRID) [PMID 35831314]; UBA52 (DIP/BioGRID/HPRD) [PMID 11146632, 14612456, 18292230, 36497031]; UBB (DIP/BioGRID/HPRD) [PMID 11146632, 14612456, 18292230, 36497031]; UBC (IntAct/DIP/BioGRID/HPRD) [PMID 11146632, 14612456, 16307917, 18042044, 18292230, 21358815 and 1 more]; UBE2C (BioGRID) [PMID 36027913]; UBE2D1 (IntAct/BioGRID/HPRD) [PMID 11557750, 12574167, 15198682, 15215316, 15466472, 16307917 and 41 more].
STUB1 interacts with UBE2D2 (IntAct/BioGRID/HPRD) [PMID 11676916, 14612456, 15447663, 15911628, 15936278, 16275660 and 20 more]; UBE2D3 (BioGRID) [PMID 11743028, 19153604, 19713937, 19913553, 20618441, 20675402 and 23 more]; UBE2D4 (BioGRID) [PMID 28757353]; UBE2E1 (BioGRID) [PMID 19713937, 21518764, 34057440, 35831314, 36027913]; UBE2E2 (BioGRID) [PMID 18485199, 21518764]; UBE2E3 (BioGRID) [PMID 21518764, 34057440, 36027913]; UBE2H (BioGRID) [PMID 36027913]; UBE2L3 (IntAct/BioGRID) [PMID 16714300, 30097011, 32814053, 36400309]; UBE2M (BioGRID) [PMID 28581483]; UBE2N (IntAct/BioGRID) [PMID 16307917, 17426036, 18678647, 20146531, 21518764, 23695783 and 10 more]; UBE2Q1 (IntAct/BioGRID/HPRD) [PMID 16275660]; UBE2V1 (IntAct/BioGRID) [PMID 16307917, 18042044, 21911421, 22939629, 25260751, 26010904 and 1 more]; UBE2V2 (BioGRID) [PMID 22939629, 23695783]; UBE2W (BioGRID) [PMID 21518764, 21855799, 23560854, 23696636, 26010904, 28757353 and 1 more]; UBE4B (BioGRID) [PMID 26344197]; UBXN10 (BioGRID) [PMID 26389662]; UBXN2A (BioGRID) [PMID 30107089]; UFL1 (BioGRID) [PMID 32807901]; UNC45B (BioGRID) [PMID 34057440]; URGCP (BioGRID) [PMID 33961781]; USP19 (BioGRID) [PMID 26808260]; USP49 (IntAct) [PMID 25036637]; USP5 (BioGRID) [PMID 26344197]; USP7 (BioGRID) [PMID 35831314]; VCP (BioGRID) [PMID 16621797, 24100225].
STUB1 interacts with VHL (BioGRID) [PMID 21942715]; VIM (BioGRID) [PMID 29511337]; VPS13B (BioGRID) [PMID 33961781]; VPS29 (IntAct) [PMID 32814053]; VWA2 (BioGRID) [PMID 33961781]; WFS1 (IntAct) [PMID 32814053]; WWOX (BioGRID) [PMID 30619736]; XIAP (BioGRID) [PMID 19011619]; XPOT (BioGRID) [PMID 35831314]; YAP1 (IntAct/BioGRID) [PMID 24366813, 31393050]; YWHAE (BioGRID) [PMID 29511337]; YWHAQ (BioGRID) [PMID 29511337]; ZBTB38 (BioGRID) [PMID 29490077].
STUB1 is in a complex with BAG3 (CORUM) [PMID 20060297]; HSP90AB1 (CORUM) [PMID 19196961]; HSPA1A (CORUM) [PMID 15466472]; HSPA8 (CORUM) [PMID 14612456, 20060297]; HSPB8 (CORUM) [PMID 20060297]; LRRK2 (CORUM) [PMID 19196961]; MAPT (CORUM) [PMID 14612456]; NOS1 (CORUM) [PMID 15466472]; UBE2D2 (CORUM) [PMID 14612456].